# ACAD10

Organism: Homo sapiens
Source: miEAA, miRTarBase mature

microRNAs (6):
- hsa-miR-3180-5p
- hsa-miR-525-5p
- hsa-miR-4522
- hsa-miR-3664-5p
- hsa-miR-520a-5p
- hsa-miR-4293
